Organism: Xenopus tropicalis
Source: Alliance of Genome Resources curated wild-type expression

Genes expressed here (249):
- tcf3: (NF stage 29 and 30, RNA in situ) PMID:15763210; (NF stage 19, RNA in situ) PMID:15763210
- ccdc85c: (NF stage 33 and 34, RNA in situ) PMID:21089078; (NF stage 28, RNA in situ) PMID:21089078; 1 more
- rps19: (NF stage 22, RNA in situ) PMID:27784267; (NF stage 28 to 29/30, RNA in situ) PMID:27784267
- nek2l: (NF stage 33 and 34 to 35/36, RNA in situ) PMID:21282601; (NF stage 21, RNA in situ) PMID:26493400; 2 more
- fgf1: (NF stage 23, RNA in situ) PMID:19322767; (NF stage 35 and 36, RNA in situ) PMID:19322767; 1 more
- sox3: (NF stage 28, RNA in situ) PMID:20206618; (NF stage 28, RNA in situ) PMID:25756904
- gnaq: (NF stage 27 to 33/34, RNA in situ) PMID:27613600
- ndrg2: (NF stage 22 to 28, RNA in situ) PMID:26864492; (NF stage 24, RNA in situ) PMID:26864492
- fgf2: (NF stage 28, RNA in situ) PMID:19322767
- gnas: (NF stage 27 to 33/34, RNA in situ) PMID:27613600; (NF stage 24, RNA in situ) PMID:27613600; 1 more
- gsx2: (NF stage 27 to 31, RNA in situ) PMID:19097192; (NF stage 24 to 25, RNA in situ) PMID:19097192
- msx1: (NF stage 29 and 30, RNA in situ) PMID:15763210
- dnajc19: (NF stage 29 and 30, RNA in situ) PMID:15763210
- tk1: (NF stage 39, RNA in situ) PMID:22275214
- fgfr4: (NF stage 28, RNA in situ) PMID:19322767; (NF stage 35 and 36, RNA in situ) PMID:19322767; 3 more
- kdm6b: (NF stage 17, RNA in situ) PMID:22562205; (NF stage 32, RNA in situ) PMID:22562205; 2 more
- itgb1bp2: (NF stage 29 and 30, RNA in situ) PMID:15763210
- slc39a12: (NF stage 28, RNA in situ) PMID:23716681
- fgf9: (NF stage 23 to 40, RNA in situ) PMID:19322767
- phf20l1: (NF stage 20 to 28, RNA in situ) PMID:18472403; (NF stage 20, RNA in situ) PMID:18472403
- ssbp1: (NF stage 39, RNA in situ) PMID:22275214
- hnrnpu: (NF stage 29 and 30, RNA in situ) PMID:15763210; (NF stage 28, RNA in situ) PMID:15763210
- mcidas: (NF stage 27 to 29/30, RNA in situ) PMID:30205038
- hey1: (NF stage 29 and 30, RNA in situ) PMID:15763210
- sox2 (SRY-box 2): (NF stage 33 and 34, RNA in situ) PMID:24722637; (NF stage 28, RNA in situ) PMID:15763209
- hes4: (NF stage 39, RNA in situ) PMID:22275214
- osr2: (NF stage 33 and 34, RNA in situ) PMID:22791896; (NF stage 28, RNA in situ) PMID:22791896
- gpx3 (glutathione peroxidase 3): (NF stage 39, RNA in situ) PMID:22275214
- hesx1: (NF stage 15, RNA in situ) PMID:25224223; (NF stage 13 to 21, RNA in situ) PMID:25224223
- tub: (NF stage 39, RNA in situ) PMID:22275214
- crb2: (NF stage 28, RNA in situ) PMID:30996265
- lhx2: (NF stage 18, RNA in situ) PMID:25224223; (NF stage 15, RNA in situ) PMID:25224223; 2 more
- crx: (NF stage 29 and 30, RNA in situ) PMID:15763210
- ezh2 (enhancer of zeste 2 polycomb repressive complex 2 subunit): (NF stage 17, RNA in situ) PMID:22562205; (NF stage 42, RNA in situ) PMID:22562205; 2 more
- elavl2 (ELAV like neuron-specific RNA binding protein 2): (NF stage 20 to 33/34, RNA in situ) PMID:18472403
- ddx43: (NF stage 28, RNA in situ) PMID:21089078; (NF stage 20 to 21, RNA in situ) PMID:21089078
- fgf19: (NF stage 28 to 35/36, RNA in situ) PMID:19322767; (NF stage 23, RNA in situ) PMID:19322767; 1 more
- itgb1: (NF stage 45, RNA in situ) PMID:20977901
- adamts9: (NF stage 27, RNA in situ) PMID:29935379; (NF stage 24, RNA in situ) PMID:29935379; 2 more
- srsf5: (NF stage 40, RNA in situ) PMID:18472403; (NF stage 20, RNA in situ) PMID:18472403; 2 more
- mab21l1: (NF stage 21, RNA in situ) PMID:25724657
- not: (NF stage 28, RNA in situ) PMID:25756904
- gnai2: (NF stage 27 to 33/34, RNA in situ) PMID:27613600
- yap1: (NF stage 35 and 36, RNA in situ) PMID:20979024
- fgf22: (NF stage 40, RNA in situ) PMID:19322767; (NF stage 23 to 28, RNA in situ) PMID:19322767; 1 more
- ndrg3: (NF stage 28 to 60, RNA in situ) PMID:26864492; (NF stage 28 to 43, RNA in situ) PMID:26864492; 1 more
- fgfr2 (fibroblast growth factor receptor 2): (NF stage 28, RNA in situ) PMID:19322767; (NF stage 35 and 36 to 40, RNA in situ) PMID:19322767; 1 more
- ascl4: (NF stage 40, RNA in situ) PMID:9698439; (NF stage 32, RNA in situ) PMID:16040025
- srsf7: (NF stage 28 to 35/36, RNA in situ) PMID:15763209
- lurap1: (NF stage 39, RNA in situ) PMID:22275214
- gpat2: (NF stage 40, RNA in situ) PMID:22564474; (NF stage 37 and 38, RNA in situ) PMID:22564474; 1 more
- tcf7: (NF stage 21 to 24, RNA in situ) PMID:12711535; (NF stage 24, RNA in situ) PMID:12711535; 1 more
- numbl: (NF stage 28, RNA in situ) PMID:24125469
- dnajc27: (NF stage 39, RNA in situ) PMID:22275214
- triap1: (NF stage 39, RNA in situ) PMID:18472403
- gadd45a: (NF stage 28, RNA in situ) PMID:21089078; (NF stage 20 to 21, RNA in situ) PMID:21089078
- ovol2 (ovo like zinc finger 2): (NF stage 28, RNA in situ) PMID:15763210
- fndc3b: (NF stage 39, RNA in situ) PMID:22275214
- nup188: (NF stage 26 to 35/36, RNA in situ) PMID:21282601
- l1cam (L1 cell adhesion molecule): (NF stage 28, RNA in situ) PMID:30996265
- slc1a2: (NF stage 39, RNA in situ) PMID:22275214
- wnt3: (NF stage 41, RNA in situ) PMID:17436276
- foxd4l1: (NF stage 29 and 30, RNA in situ) PMID:15763210
- osr1: (NF stage 33 and 34, RNA in situ) PMID:22791896
- aplnr: (NF stage 35 and 36, RNA in situ) PMID:19272373
- fbxo41: (NF stage 28, RNA in situ) PMID:25971704; (NF stage 22 to 28, RNA in situ) PMID:25971704
- lrr1 (leucine rich repeat protein 1): (NF stage 29 and 30, RNA in situ) PMID:18472403
- fosl2: (NF stage 42, RNA in situ) PMID:31121318
- myb: (NF stage 27 to 29/30, RNA in situ) PMID:15763210; (NF stage 21, RNA in situ) PMID:15763210; 2 more
- fgf12: (NF stage 40, RNA in situ) PMID:19322767; (NF stage 28 to 35/36, RNA in situ) PMID:19322767; 1 more
- ndrg1: (NF stage 28, RNA in situ) PMID:26864492
- galnt11: (NF stage 26 to 35/36, RNA in situ) PMID:21282601
- dio2: (NF stage 2 (2-cell) to 43, RNA in situ) PMID:17073826
- arx: (NF stage 18 to 21, RNA in situ) PMID:25224223
- gna13: (NF stage 26, RNA in situ) PMID:30297374; (NF stage 33 and 34, RNA in situ) PMID:27613600; 2 more
- tle5: (NF stage 28, RNA in situ) PMID:20356955; (NF stage 22, RNA in situ) PMID:20356955
- sulf2: (NF stage 20, RNA in situ) PMID:20206618; (NF stage 28, RNA in situ) PMID:20206618; 4 more
- foxn4: (NF stage 15, RNA in situ) PMID:25224223
- dnajc15: (NF stage 33 and 34, RNA in situ) PMID:18472403; (NF stage 20 to 33/34, RNA in situ) PMID:18472403
- clk2 (CDC like kinase 2): (NF stage 29 and 30, RNA in situ) PMID:31270814; (NF stage 23, RNA in situ) PMID:31270814
- nop58: (NF stage 39, RNA in situ) PMID:22275214
- fgf13: (NF stage 35 and 36 to 40, RNA in situ) PMID:19322767; (NF stage 28, RNA in situ) PMID:19322767
- zmcm3: (NF stage 39, RNA in situ) PMID:22275214
- usp21: (NF stage 39, RNA in situ) PMID:22275214
- ywhae: (NF stage 25, RNA in situ) PMID:15763210; (NF stage 29 and 30, RNA in situ) PMID:15763210
- tp53 (tumor protein p53): (NF stage 26 to 33/34, RNA in situ) PMID:29478923
- tcof1: (NF stage 28 to 29/30, RNA in situ) PMID:27784267; (NF stage 22, RNA in situ) PMID:27784267; 1 more
- fgf4: (NF stage 28, RNA in situ) PMID:19322767; (NF stage 35 and 36, RNA in situ) PMID:19322767; 2 more
- sulf1: (NF stage 26, RNA in situ) PMID:18617162; (NF stage 20, RNA in situ) PMID:18617162; 3 more
- xkr9: (NF stage 28, RNA in situ) PMID:18472403; (NF stage 20 to 28, RNA in situ) PMID:18472403
- rps14: (NF stage 28, RNA in situ) PMID:27784267; (NF stage 28 to 29/30, RNA in situ) PMID:27784267
- ptmap12 (prothymosin alpha like): (NF stage 39, RNA in situ) PMID:22275214
- tubb2b: (NF stage 35 and 36, RNA in situ) PMID:21726669; (NF stage 24 to 28, RNA in situ) PMID:21726669; 1 more
- utp4: (NF stage 28 to 29/30, RNA in situ) PMID:27784267; (NF stage 28, RNA in situ) PMID:27784267
- bmp4: (NF stage 27, RNA in situ) PMID:11677055
- rpl26l1: (NF stage 28, RNA in situ) PMID:27784267
- thdl18: (NF stage 39 to 41, RNA in situ) PMID:26774488; (NF stage 40, RNA in situ) PMID:26774488
- isl1: (NF stage 35 and 36, RNA in situ) PMID:32894225; (NF stage 28, RNA in situ) PMID:20206618
- tbx5: (NF stage 19, RNA in situ) PMID:16477648; (NF stage 31 to 32, RNA in situ) PMID:16477648
- crygdl.43: (NF stage 29 and 30, RNA in situ) PMID:18057103
- trmt2a: (NF stage 39, RNA in situ) PMID:22275214
- neurog2: (NF stage 20 to 22, RNA in situ) PMID:19161242; (NF stage 29 and 30, RNA in situ) PMID:19161242; 1 more
- neurog1 (neurogenin 1): (NF stage 20 to 22, RNA in situ) PMID:19161242; (NF stage 15, RNA in situ) PMID:19161242; 1 more
- aurka (aurora kinase A): (NF stage 39, RNA in situ) PMID:22275214
- rps17: (NF stage 28 to 29/30, RNA in situ) PMID:27784267; (NF stage 28, RNA in situ) PMID:27784267
- rhou: (NF stage 29 and 30, RNA in situ) PMID:15763210
- tcf12: (NF stage 32, RNA in situ) PMID:21828274; (NF stage 22, RNA in situ) PMID:21828274
- pes1: (NF stage 28, RNA in situ) PMID:15763210
- ranbp1: (NF stage 39, RNA in situ) PMID:22275214
- sbds: (NF stage 28 to 29/30, RNA in situ) PMID:27784267; (NF stage 28, RNA in situ) PMID:27784267
- KIAA0586 (KIAA0586): (NF stage 29 and 30, RNA in situ) PMID:18472403
- kcnh6: (NF stage 28, RNA in situ) PMID:36335122
- snrpd1: (NF stage 32, RNA in situ) PMID:18472403
- rax (retina and anterior neural fold homeobox): (NF stage 35 and 36, RNA in situ) PMID:25224223; (NF stage 24, RNA in situ) PMID:25224223; 2 more
- mhc1-uda: (NF stage 35 and 36, RNA in situ) PMID:22275214; (NF stage 39, RNA in situ) PMID:22275214
- gadd45g: (NF stage 28, RNA in situ) PMID:21089078; (NF stage 19 to 40, RNA in situ) PMID:18472403; 2 more
- angptl4: (NF stage 28, RNA in situ) PMID:29017031; (NF stage 29 and 30, RNA in situ) PMID:29017031
- gtf2f1: (NF stage 28, RNA in situ) PMID:15763209; (NF stage 26, RNA in situ) PMID:15763209
- alpl (alkaline phosphatase, liver/bone/kidney): (NF stage 39, RNA in situ) PMID:22275214
- tle2: (NF stage 22 to 23, RNA in situ) PMID:20356955; (NF stage 28, RNA in situ) PMID:20356955; 1 more
- rpl38: (NF stage 28, RNA in situ) PMID:27784267
- tra2a: (NF stage 29 and 30, RNA in situ) PMID:15763210
- ppp1r14b (protein phosphatase 1 regulatory inhibitor subunit 14B): (NF stage 29 and 30, RNA in situ) PMID:15763210
- cops2: (NF stage 29 and 30, RNA in situ) PMID:18472403; (NF stage 20, RNA in situ) PMID:18472403
- tbx6: (NF stage 29 and 30, RNA in situ) PMID:15763210
- rap2a: (NF stage 28, RNA in situ) PMID:29290587
- prdx2: (NF stage 39, RNA in situ) PMID:22275214
- mecr: (NF stage 33 and 34, RNA in situ) PMID:18472403
- kazn: (NF stage 26, RNA in situ) PMID:18498100
- sox8: (NF stage 28, RNA in situ) PMID:20206618
- tyr: (NF stage 33 and 34, RNA in situ) PMID:27595926
- kpnb1: (NF stage 39, RNA in situ) PMID:22275214
- dcun1d3 (DCN1, defective in cullin neddylation 1, domain containing 3): (NF stage 29 and 30, RNA in situ) PMID:15763210
- pa2g4: (NF stage 28, RNA in situ) PMID:21089078; (NF stage 17 to 18, RNA in situ) PMID:21089078; 1 more
- supt6h: (NF stage 20 to 28, RNA in situ) PMID:18472403; (NF stage 28, RNA in situ) PMID:18472403
- zgpat: (NF stage 28, RNA in situ) PMID:15763209
- hes6.2: (NF stage 22, RNA in situ) PMID:11959828
- tgfbr2: (NF stage 33 and 34 to 35/36, RNA in situ) PMID:21282601
- ppip5k1: (NF stage 35 and 36, RNA in situ) PMID:22275214; (NF stage 39, RNA in situ) PMID:22275214
- trpc2: (NF stage 40, RNA in situ) PMID:18721802
- lrrc8a: (NF stage 26 to 29/30, RNA in situ) PMID:21282601; (NF stage 33 and 34 to 35/36, RNA in situ) PMID:21282601
- fbxo16: (NF stage 22, RNA in situ) PMID:25971704; (NF stage 22 to 28, RNA in situ) PMID:25971704
- wnt9a: (NF stage 40, RNA in situ) PMID:17436276
- fosl1: (NF stage 42, RNA in situ) PMID:31121318; (NF stage 33 and 34, RNA in situ) PMID:31121318; 2 more
- zbtb2: (NF stage 28, RNA in situ) PMID:15763209
- prkacb: (NF stage 28, RNA in situ) PMID:15763209
- mcmbp: (NF stage 39, RNA in situ) PMID:22275214
- wnt9b: (NF stage 37 and 38, RNA in situ) PMID:17436276
- fgf8: (NF stage 40, RNA in situ) PMID:19322767; (NF stage 28 to 35/36, RNA in situ) PMID:19322767; 1 more
- fgf14: (NF stage 35 and 36, RNA in situ) PMID:19322767; (NF stage 28, RNA in situ) PMID:19322767
- fzd4: (NF stage 15, RNA in situ) PMID:25224223
- fgf23: (NF stage 23, RNA in situ) PMID:19322767; (NF stage 35 and 36, RNA in situ) PMID:19322767; 2 more
- etv1: (NF stage 29 and 30, RNA in situ) PMID:15763210
- bop1: (NF stage 20 to 21, RNA in situ) PMID:21089078; (NF stage 28, RNA in situ) PMID:21089078
- foxg1: (NF stage 22, RNA in situ) PMID:20356955; (NF stage 24, RNA in situ) PMID:25224223
- psd4: (NF stage 37 and 38, RNA in situ) PMID:23171430
- rps7: (NF stage 28, RNA in situ) PMID:27784267
- csnk2b: (NF stage 18, RNA in situ) PMID:18472403; (NF stage 18 to 40, RNA in situ) PMID:18472403; 4 more
- thdl17: (NF stage 43, RNA in situ) PMID:26774488; (NF stage 41 to 43, RNA in situ) PMID:26774488
- hsf3: (NF stage 20, RNA in situ) PMID:18472403; (NF stage 33 and 34, RNA in situ) PMID:18472403
- mcc: (NF stage 35 and 36, RNA in situ) PMID:25183869
- adam23: (NF stage 39, RNA in situ) PMID:22275214
- mab21l2: (NF stage 15, RNA in situ) PMID:25224223
- wnt2: (NF stage 33 and 34 to 35/36, RNA in situ) PMID:25156440
- rbm28: (NF stage 35 and 36 to 40, RNA in situ) PMID:27784267; (NF stage 28 to 29/30, RNA in situ) PMID:27784267; 1 more
- tle1: (NF stage 22, RNA in situ) PMID:20356955; (NF stage 28, RNA in situ) PMID:20356955
- egr3: (NF stage 39, RNA in situ) PMID:22275214
- dusp4: (NF stage 19 to 40, RNA in situ) PMID:18472403; (NF stage 40, RNA in situ) PMID:18472403
- gxylt1: (NF stage 39, RNA in situ) PMID:22275214
- vwa8: (NF stage 40, RNA in situ) PMID:18472403
- zmym2: (NF stage 28, RNA in situ) PMID:21089078; (NF stage 20 to 21, RNA in situ) PMID:21089078; 2 more
- wwtr1: (NF stage 35 and 36, RNA in situ) PMID:20979024; (NF stage 29 and 30, RNA in situ) PMID:20979024; 2 more
- tp53inp1: (NF stage 26 to 33/34, RNA in situ) PMID:29478923
- ric8a (RIC8 guanine nucleotide exchange factor A): (NF stage 15, RNA in situ) PMID:21726669; (NF stage 35 and 36, RNA in situ) PMID:21726669; 6 more
- foxe3: (NF stage 23, RNA in situ) PMID:18057103; (NF stage 22, RNA in situ) PMID:18057103; 1 more
- wdr73: (NF stage 33 and 34, RNA in situ) PMID:18472403; (NF stage 18 to 33/34, RNA in situ) PMID:18472403
- rps29: (NF stage 22, RNA in situ) PMID:27784267; (NF stage 28, RNA in situ) PMID:27784267; 1 more
- pax2: (NF stage 18, RNA in situ) PMID:12711535
- fgf7: (NF stage 35 and 36, RNA in situ) PMID:19322767; (NF stage 28, RNA in situ) PMID:19322767; 2 more
- znf84: (NF stage 29 and 30, RNA in situ) PMID:15763210
- stk17a: (NF stage 28, RNA in situ) PMID:15763209
- fgf10: (NF stage 35 and 36, RNA in situ) PMID:19322767
- fgfr3: (NF stage 35 and 36, RNA in situ) PMID:19322767; (NF stage 23, RNA in situ) PMID:19322767; 2 more
- sox6: (NF stage 20, RNA in situ) PMID:25453832
- fgfr1: (NF stage 35 and 36, RNA in situ) PMID:19322767; (NF stage 28, RNA in situ) PMID:19322767; 2 more
- sox9: (NF stage 28, RNA in situ) PMID:25756904
- wnt16: (NF stage 40, RNA in situ) PMID:17436276
- pcmtd1: (NF stage 20 to 33/34, RNA in situ) PMID:18472403; (NF stage 33 and 34, RNA in situ) PMID:18472403
- ebag9: (NF stage 33 and 34, RNA in situ) PMID:18472403; (NF stage 20 to 33/34, RNA in situ) PMID:18472403
- cdknx (cyclin-dependent kinase inhibitor xic1): (NF stage 27, RNA in situ) PMID:12782277
- nucks1: (NF stage 28, RNA in situ) PMID:15763210
- srd5a1: (NF stage 32, RNA in situ) PMID:18472403
- nrxn1: (NF stage 32, RNA in situ) PMID:16323076
- rock2: (NF stage 33 and 34 to 35/36, RNA in situ) PMID:21282601
- ahctf1: (NF stage 29 and 30, RNA in situ) PMID:18472403
- ncapg: (NF stage 39, RNA in situ) PMID:22275214
- fgf20: (NF stage 23 to 35/36, RNA in situ) PMID:19322767; (NF stage 40, RNA in situ) PMID:19322767; 1 more
- greb1: (NF stage 33 and 34 to 35/36, RNA in situ) PMID:21282601; (NF stage 26 to 29/30, RNA in situ) PMID:21282601
- fubp1: (NF stage 33 and 34, RNA in situ) PMID:18472403
- kdm6a: (NF stage 32, RNA in situ) PMID:22562205; (NF stage 25, RNA in situ) PMID:22562205; 1 more
- rab32: (NF stage 26, RNA in situ) PMID:15763209; (NF stage 28, RNA in situ) PMID:15763209
- dct: (NF stage 35 and 36, RNA in situ) PMID:18721802; (NF stage 28, RNA in situ) PMID:18721802; 2 more
- akirin2: (NF stage 21, RNA in situ) PMID:28193841; (NF stage 29 and 30, RNA in situ) PMID:28193841; 1 more
- myc: (NF stage 15, RNA in situ) PMID:25224223; (NF stage 21, RNA in situ) PMID:25724657
- srd5a3: (NF stage 25, RNA in situ) PMID:27373510
- fezf2: (NF stage 13 to 21, RNA in situ) PMID:25224223; (NF stage 35 and 36, RNA in situ) PMID:25224223; 1 more
- znf326: (NF stage 29 and 30, RNA in situ) PMID:15763210
- ckb: (NF stage 31 to 32, RNA in situ) PMID:26774488
- rpl35a: (NF stage 28 to 29/30, RNA in situ) PMID:27784267; (NF stage 28, RNA in situ) PMID:27784267
- vsx1: (NF stage 15, RNA in situ) PMID:25224223
- bmp2: (NF stage 27, RNA in situ) PMID:11677055
- idh2: (NF stage 29 and 30, RNA in situ) PMID:17651506
- tbx2: (NF stage 21 to 22, RNA in situ) PMID:16477648; (NF stage 29 and 30 to 33/34, RNA in situ) PMID:16477648
- tle4: (NF stage 28, RNA in situ) PMID:21089078
- calu: (NF stage 29 and 30, RNA in situ) PMID:15763210
- srsf3: (NF stage 20 to 33/34, RNA in situ) PMID:18472403; (NF stage 20, RNA in situ) PMID:18472403; 1 more
- spaca5l.2: (NF stage 20 to 32, RNA in situ) PMID:18472403
- dlx5: (NF stage 29 and 30, RNA in situ) PMID:15763210
- dyrk1a: (NF stage 32, RNA in situ) PMID:32467234; (NF stage 20, RNA in situ) PMID:32467234; 3 more
- foxi2: (NF stage 32, RNA in situ) PMID:15763210
- rpl15: (NF stage 28, RNA in situ) PMID:27784267
- zc3h3: (NF stage 23, RNA in situ) PMID:16192311
- six6: (NF stage 24, RNA in situ) PMID:25224223; (NF stage 32, RNA in situ) PMID:28501477; 1 more
- epha4: (NF stage 35 and 36, RNA in situ) PMID:21726669; (NF stage 15, RNA in situ) PMID:21726669; 1 more
- srsf12: (NF stage 29 and 30, RNA in situ) PMID:15763210
- six3: (NF stage 24, RNA in situ) PMID:25224223; (NF stage 15, RNA in situ) PMID:25224223
- npnt (nephronectin): (NF stage 39, RNA in situ) PMID:20977901
- pxdn: (NF stage 33 and 34, RNA in situ) PMID:15614763; (NF stage 31 to 44, RNA in situ) PMID:15614763; 1 more
- neurod1: (NF stage 29 and 30, RNA in situ) PMID:20206618; (NF stage 22, RNA in situ) PMID:20206618; 1 more
- pax6: (NF stage 18 to 21, RNA in situ) PMID:25224223; (NF stage 28, RNA in situ) PMID:25468942; 7 more
- dusp11: (NF stage 32, RNA in situ) PMID:18472403
- spry4: (NF stage 39, RNA in situ) PMID:22275214
- mgrn1: (NF stage 39, RNA in situ) PMID:22275214
- shank3: (NF stage 32, RNA in situ) PMID:21445960
- fgf3: (NF stage 28, RNA in situ) PMID:20206618; (NF stage 28, RNA in situ) PMID:19322767; 4 more
- dscam: (NF stage 22, RNA in situ) PMID:25088188
- cul1: (NF stage 28, RNA in situ) PMID:15763209; (NF stage 45 to 66, RNA in situ) PMID:16396913
- csnk1g1: (NF stage 20 to 28, RNA in situ) PMID:18472403; (NF stage 20, RNA in situ) PMID:18472403; 1 more
- rap1a: (NF stage 28, RNA in situ) PMID:29290587
- tmem114: (NF stage 39, RNA in situ) PMID:22275214
- rfx2: (NF stage 27 to 29/30, RNA in situ) PMID:30205038
- bambi: (NF stage 19, RNA in situ) PMID:16321373
- serbp1: (NF stage 28, RNA in situ) PMID:15763210
- dio3: (NF stage 21 to 43, RNA in situ) PMID:17073826
- otx2: (NF stage 28, RNA in situ) PMID:25468942; (NF stage 28, RNA in situ) PMID:20206618; 7 more
- ddx39a: (NF stage 39, RNA in situ) PMID:22275214
- cpeb3: (NF stage 18 to 39, RNA in situ) PMID:18472403; (NF stage 37 and 38, RNA in situ) PMID:18472403
- pitx2: (NF stage 28, RNA in situ) PMID:36335122; (NF stage 28, RNA in situ) PMID:37172641
- apoc1: (NF stage 29 and 30, RNA in situ) PMID:28695961

Structure: visual system
The sensory system used for sight.
Identifier: XAO:0003198
Parent terms: is a sensory system
